LPAR2 (Homo sapiens): relations recorded in curated interaction databases

LPAR2 interacts with ACP2 (BioGRID) [PMID 33961781]; ADORA2B (BioGRID) [PMID 33961781]; ARHGEF11 (HPRD) [PMID 15755723]; ARHGEF12 (HPRD) [PMID 15755723]; ARL6IP5 (BioGRID) [PMID 33961781]; ATP13A1 (BioGRID) [PMID 33961781]; ATP2A3 (BioGRID) [PMID 33961781]; ATP2C1 (BioGRID) [PMID 33961781]; ATP9A (BioGRID) [PMID 33961781]; ATXN1 (IntAct/BioGRID) [PMID 23275563]; AUP1 (BioGRID) [PMID 33961781]; B4GAT1 (BioGRID) [PMID 33961781]; BCL6 (IntAct/BioGRID) [PMID 16147992]; CCDC115 (BioGRID) [PMID 33961781]; CD47 (BioGRID) [PMID 33961781]; CERS6 (BioGRID) [PMID 33961781]; CFTR (IntAct/HPRD) [PMID 16203867]; CMTM6 (BioGRID) [PMID 33961781]; CNIH4 (BioGRID) [PMID 33961781]; CNNM4 (BioGRID) [PMID 33961781]; CORO6 (BioGRID) [PMID 33961781]; CUX1 (BioGRID) [PMID 33961781]; DAGLB (BioGRID) [PMID 33961781]; DERL2 (BioGRID) [PMID 33961781]; DHCR24 (BioGRID) [PMID 33961781].
LPAR2 interacts with ECSIT (BioGRID) [PMID 33961781]; EI24 (BioGRID) [PMID 33961781]; EMC7 (BioGRID) [PMID 33961781]; ERGIC2 (BioGRID) [PMID 33961781]; ERGIC3 (BioGRID) [PMID 33961781]; ERMP1 (BioGRID) [PMID 33961781]; FADS3 (BioGRID) [PMID 33961781]; FAM20B (BioGRID) [PMID 33961781]; FAM241B (BioGRID) [PMID 33961781]; FDFT1 (BioGRID) [PMID 33961781]; FRMD5 (BioGRID) [PMID 33961781]; FUT8 (BioGRID) [PMID 33961781]; GALNT1 (BioGRID) [PMID 33961781]; GIPC1 (BioGRID) [PMID 23145131]; GOLGA5 (BioGRID) [PMID 33961781]; GPR180 (BioGRID) [PMID 33961781]; GPRC5C (BioGRID) [PMID 33961781]; GPX8 (BioGRID) [PMID 33961781]; HBB (IntAct/BioGRID) [PMID 28514442, 33961781]; HMGCR (BioGRID) [PMID 33961781]; HMOX2 (BioGRID) [PMID 33961781]; HSDL1 (BioGRID) [PMID 33961781]; IFITM1 (BioGRID) [PMID 33961781]; ITPRIPL1 (BioGRID) [PMID 33961781]; KDELR3 (BioGRID) [PMID 33961781].
LPAR2 interacts with KDSR (BioGRID) [PMID 33961781]; KIAA2013 (BioGRID) [PMID 33961781]; KNSTRN (BioGRID) [PMID 33961781]; LDLRAD1 (BioGRID) [PMID 33961781]; LGALS3 (IntAct/BioGRID) [PMID 28514442, 33961781]; LGALS9 (BioGRID) [PMID 33961781]; LNPK (BioGRID) [PMID 33961781]; LRP10 (BioGRID) [PMID 33961781]; MAOB (BioGRID) [PMID 33961781]; METTL9 (BioGRID) [PMID 33961781]; MGST3 (BioGRID) [PMID 33961781]; MSMO1 (BioGRID) [PMID 33961781]; NDUFAF1 (BioGRID) [PMID 33961781]; NHERF1 (HPRD) [PMID 16203867]; NHERF2 (IntAct/BioGRID/HPRD) [PMID 15143197, 16203867, 19293149]; NOTCH1 (BioGRID) [PMID 33961781]; NPC1 (BioGRID) [PMID 33961781]; PAQR7 (BioGRID) [PMID 33961781]; PBXIP1 (BioGRID) [PMID 33961781]; PGRMC2 (BioGRID) [PMID 33961781]; PIGG (BioGRID) [PMID 33961781]; PIGL (BioGRID) [PMID 33961781]; PLCB3 (BioGRID) [PMID 15143197]; POTEI (BioGRID) [PMID 33961781]; PPM1B (BioGRID) [PMID 33961781].
LPAR2 interacts with PREB (BioGRID) [PMID 33961781]; PTDSS2 (BioGRID) [PMID 33961781]; PTPN1 (BioGRID) [PMID 33961781]; RAB21 (BioGRID) [PMID 33961781]; RFT1 (BioGRID) [PMID 33961781]; RMND1 (BioGRID) [PMID 33961781]; SAAL1 (BioGRID) [PMID 33961781]; SACM1L (BioGRID) [PMID 33961781]; SCAMP2 (BioGRID) [PMID 33961781]; SCAP (BioGRID) [PMID 33961781]; SEC62 (BioGRID) [PMID 33961781]; SEC63 (BioGRID) [PMID 33961781]; SGCA (BioGRID) [PMID 33961781]; SIVA1 (BioGRID) [PMID 19293149]; SLC25A31 (BioGRID) [PMID 33961781]; SLC27A1 (BioGRID) [PMID 33961781]; SLC27A4 (BioGRID) [PMID 33961781]; SLC30A7 (BioGRID) [PMID 33961781]; SLC39A10 (BioGRID) [PMID 33961781]; SLC39A4 (BioGRID) [PMID 33961781]; SLC39A6 (BioGRID) [PMID 33961781]; SLC4A2 (BioGRID) [PMID 33961781]; SPTLC2 (BioGRID) [PMID 33961781]; STARD3NL (BioGRID) [PMID 33961781]; SURF4 (BioGRID) [PMID 33961781].
LPAR2 interacts with TAP1 (BioGRID) [PMID 33961781]; TAPBP (BioGRID) [PMID 33961781]; TBC1D15 (BioGRID) [PMID 33961781]; THEM6 (BioGRID) [PMID 33961781]; TMCO1 (BioGRID) [PMID 33961781]; TMEM126A (BioGRID) [PMID 33961781]; TMEM160 (BioGRID) [PMID 33961781]; TMEM63B (BioGRID) [PMID 33961781]; TMOD1 (BioGRID) [PMID 33961781]; TNFRSF10C (BioGRID) [PMID 33961781]; TNFSF8 (BioGRID) [PMID 33961781]; TPCN1 (BioGRID) [PMID 33961781]; TRIP6 (BioGRID/HPRD) [PMID 14688263, 16624523, 19293149]; TSPAN15 (BioGRID) [PMID 33961781]; TTC19 (BioGRID) [PMID 33961781]; TTYH3 (BioGRID) [PMID 33961781]; TVP23C (BioGRID) [PMID 33961781]; YIF1B (BioGRID) [PMID 33961781]; YIPF3 (BioGRID) [PMID 33961781]; YIPF6 (BioGRID) [PMID 33961781]; ZDHHC17 (BioGRID) [PMID 33961781].
LPAR2 is in a complex with NHERF2 (CORUM) [PMID 15143197, 19293149]; PLCB3 (CORUM) [PMID 15143197]; SIVA1 (CORUM) [PMID 17965021, 19293149]; TRIP6 (CORUM) [PMID 19293149].